Transcription factor: ZNF543 (zinc finger protein 543)
Species: Homo sapiens
Database: ChEA3 tissue library, liver
Content: genes co-expressed with the factor in samples of this tissue

Co-expressed genes (300):
ZNF551, ZNF772, ZNF17, RBM15, ZNF460, VTI1A, ZNF426, MCPH1, ZNF586, ZNF850, ZNF724, RIF1, ZNF283, CDKAL1, AFG2A, HAUS2, ZNF776, ZNF845, SLC60A2, LRBA, UBR1, ZSCAN12, MMS22L, INTS2, G2E3,
ZNF714, BIRC6, ZNF530, STXBP5, BRCA2, ZGRF1, TTF2, ZNF805, ZNF256, WRN, RANBP2, ESCO2, POLQ, PCNX4, SMAD2, POMK, HELLS, ATAD2B, ZNF708, CLASP2, STAM, ZNF431, CEP152, PLCG2, AGO2,
ZNF766, PPP1R12A, FRYL, HFM1, LRRC57, RBL1, DCP2, FANCD2, GSTCD, KRT18P31, ZNF417, MTF2, TRIM59, ZNF43, H2AC21, ZNF264, ZNF620, ATP6V0A2, PHF6, GAPVD1, FEM1A, ST8SIA6, ZNF829, BRIP1, ZNF8,
GPATCH2L, ANAPC1, ZNF90P1, USP37, AQR, KDM5A, ZNF451, CREB1, ARK2N, RLIM, ATP7A, ZNF792, SMG1P5, ZNF8-ERVK3-1, KNTC1, CEP97, ARID2, ST3GAL2, ALMS1, TTC21B, MCM9, MGA, LINC02210, ZNF678, RP11-1070B7.3,
ABRAXAS1, SMG1P4, ZNF430, VRK1, MATR3, ZNF549, AC005042.2, CCNF, BLM, ZNF416, USP34, PIKFYVE, NEDD1, ZNF286A, CEP192, RIMBP3, TTK, CENPP, MED13L, ZNF701, RBM12B, KIF18A, GIGYF2, KNOP1P2, PLK4,
RAD51B, TAF1, ANKRD36, SMARCA5, FBXO5, CCP110, KLHL11, CDC27, SMARCAL1, ZBED4, DIAPH3, PPIP5K2, DCAF16, SP4, NCBP1, SPN, WDHD1, RP11-631M21.7, CSNK2A1, KNL1, CENPI, VMA21, STXBP4, NPAT, NSD3,
RP4-814D15.1, SPIN4, SLC12A6, GINS4, TATDN2P2, LSM11, JARID2, NUP107, RNF144A, ZNF100, SF3B3, AP004290.1, ZNF273, ATAD5, RP11-812I20.2, MGAT3, ERCC6L2, ZNF207, ZNF544, ASPM, ZNF101, RP11-366M4.11, EDRF1, VPS13B, AC002543.2,
LNPEP, ZNF813, ZNF611, SGO2, SENP5, GAN, CNOT1, ATP11B, PLLP, GBGT1, AUNIP, LCOR, ZNF518B, KIF24, AGTPBP1, ZNF669, ITGA4, SMCHD1, FOCAD, NSD1, TAS2R43, CPSF2, AC013474.4, AC007256.5, G3BP1,
CENPK, ZNF730, ZNF891, ZNF28, ACAP2, DNTTIP2, CHCHD4P5, ZC3HAV1, PM20D2, ZNF555, CEP295, ZIK1, TMPPE, FANCB, ZNF548, DR1, CENPE, TET1, TAF1B, ACTG1P10, GMPS, DPY19L2P2, RO60, RP11-252A24.2, ANKRD27,
DDX6, PRDM5, HAUS6, DBF4, ARHGAP11B, SLC35E2A, TAS2R64P, RP5-916O11.3, TET3, ATM, GINS1, SASS6, CDC7, TAFA2, NAA15, XRCC5, H2AC7, H2BC12, RPL7AP10, NBAS, PCF11, ANKRD61, MRE11, RBBP4, H1-4,
ZNF124, TOP2B, ADCY7, STIL, KIF11, RIC1, DPY19L2P1, METTL8, TAS2R19, TTBK2, H2AC20, SCAF8, ZNF418, NUP133, TRIP12, TAS2R50, KRT18P57, SEC22C, PHIP, ASCC3, RP11-170L3.4, GPR52, APC, H2BC14, H4C5,
ZNF175, ZNF625, MIS18BP1, CCDC144CP, CA8, KIF20B, VPS13A, SPECC1, RP11-474L11.5, HERC1, RP11-673D15.8, SKA1, MCTP2, NEIL3, POFUT3, SMG1P2, RP11-293A21.2, TANC1, CEP135, GUSBP4, XPO4, ZNF154, KDM3B, SLC7A5P1, VPS13C
